Organism: Homo sapiens
Source: Harmonizome dataset Reactome Pathways 2024
Set type: pathway
Association: protein-pathway associations from curated pathways
Measurement: association by literature curation

Genes (120):
- EIF1AX (eukaryotic translation initiation factor 1A X-linked)
- EIF2B1 (eukaryotic translation initiation factor 2B subunit alpha)
- EIF2B2 (eukaryotic translation initiation factor 2B subunit beta)
- EIF2B3 (eukaryotic translation initiation factor 2B subunit gamma)
- EIF2B4 (eukaryotic translation initiation factor 2B subunit delta)
- EIF2B5 (eukaryotic translation initiation factor 2B subunit epsilon)
- EIF2S1 (eukaryotic translation initiation factor 2 subunit alpha)
- EIF2S2 (eukaryotic translation initiation factor 2 subunit beta)
- EIF2S3 (eukaryotic translation initiation factor 2 subunit gamma)
- EIF3A (eukaryotic translation initiation factor 3 subunit A)
- EIF3B (eukaryotic translation initiation factor 3 subunit B)
- EIF3C (eukaryotic translation initiation factor 3 subunit C)
- EIF3D (eukaryotic translation initiation factor 3 subunit D)
- EIF3E (eukaryotic translation initiation factor 3 subunit E)
- EIF3F (eukaryotic translation initiation factor 3 subunit F)
- EIF3G (eukaryotic translation initiation factor 3 subunit G)
- EIF3H (eukaryotic translation initiation factor 3 subunit H)
- EIF3I (eukaryotic translation initiation factor 3 subunit I)
- EIF3J (eukaryotic translation initiation factor 3 subunit J)
- EIF3K (eukaryotic translation initiation factor 3 subunit K)
- EIF3L (eukaryotic translation initiation factor 3 subunit L)
- EIF3M (eukaryotic translation initiation factor 3 subunit M)
- EIF4A1 (eukaryotic translation initiation factor 4A1)
- EIF4A2 (eukaryotic translation initiation factor 4A2)
- EIF4B (eukaryotic translation initiation factor 4B)
- EIF4E (eukaryotic translation initiation factor 4E)
- EIF4EBP1 (eukaryotic translation initiation factor 4E binding protein 1)
- EIF4G1 (eukaryotic translation initiation factor 4 gamma 1)
- EIF4H (eukaryotic translation initiation factor 4H)
- EIF5 (eukaryotic translation initiation factor 5)
- EIF5B (eukaryotic translation initiation factor 5B)
- FAU (FAU ubiquitin like and ribosomal protein S30 fusion)
- PABPC1 (poly(A) binding protein cytoplasmic 1)
- RPL10 (ribosomal protein L10)
- RPL10A (ribosomal protein L10a)
- RPL10L (ribosomal protein L10 like)
- RPL11 (ribosomal protein L11)
- RPL12 (ribosomal protein L12)
- RPL13 (ribosomal protein L13)
- RPL13A (ribosomal protein L13a)
- RPL14 (ribosomal protein L14)
- RPL15 (ribosomal protein L15)
- RPL17 (ribosomal protein L17)
- RPL18 (ribosomal protein L18)
- RPL18A (ribosomal protein L18a)
- RPL19 (ribosomal protein L19)
- RPL21 (ribosomal protein L21)
- RPL22 (ribosomal protein L22)
- RPL22L1 (ribosomal protein L22 like 1)
- RPL23 (ribosomal protein L23)
- RPL23A (ribosomal protein L23a)
- RPL24 (ribosomal protein L24)
- RPL26 (ribosomal protein L26)
- RPL26L1 (ribosomal protein L26 like 1)
- RPL27 (ribosomal protein L27)
- RPL27A (ribosomal protein L27a)
- RPL28 (ribosomal protein L28)
- RPL29 (ribosomal protein L29)
- RPL3 (ribosomal protein L3)
- RPL30 (ribosomal protein L30)
- RPL31 (ribosomal protein L31)
- RPL32 (ribosomal protein L32)
- RPL34 (ribosomal protein L34)
- RPL35 (ribosomal protein L35)
- RPL35A (ribosomal protein L35a)
- RPL36 (ribosomal protein L36)
- RPL36A (ribosomal protein L36a)
- RPL36AL (ribosomal protein L36a like)
- RPL37 (ribosomal protein L37)
- RPL37A (ribosomal protein L37a)
- RPL38 (ribosomal protein L38)
- RPL39 (ribosomal protein L39)
- RPL39L (ribosomal protein L39 like)
- RPL3L (ribosomal protein L3 like)
- RPL4 (ribosomal protein L4)
- RPL41 (ribosomal protein L41)
- RPL5 (ribosomal protein L5)
- RPL6 (ribosomal protein L6)
- RPL7 (ribosomal protein L7)
- RPL7A (ribosomal protein L7a)
- RPL8 (ribosomal protein L8)
- RPL9 (ribosomal protein L9)
- RPLP0 (ribosomal protein lateral stalk subunit P0)
- RPLP1 (ribosomal protein lateral stalk subunit P1)
- RPLP2 (ribosomal protein lateral stalk subunit P2)
- RPS10 (ribosomal protein S10)
- RPS11 (ribosomal protein S11)
- RPS12 (ribosomal protein S12)
- RPS13 (ribosomal protein S13)
- RPS14 (ribosomal protein S14)
- RPS15 (ribosomal protein S15)
- RPS15A (ribosomal protein S15a)
- RPS16 (ribosomal protein S16)
- RPS17 (ribosomal protein S17)
- RPS18 (ribosomal protein S18)
- RPS19 (ribosomal protein S19)
- RPS2 (ribosomal protein S2)
- RPS20 (ribosomal protein S20)
- RPS21 (ribosomal protein S21)
- RPS23 (ribosomal protein S23)
- RPS24 (ribosomal protein S24)
- RPS25 (ribosomal protein S25)
- RPS26 (ribosomal protein S26)
- RPS27 (ribosomal protein S27)
- RPS27A (ribosomal protein S27a)
- RPS27L (ribosomal protein S27 like)
- RPS28 (ribosomal protein S28)
- RPS29 (ribosomal protein S29)
- RPS3 (ribosomal protein S3)
- RPS3A (ribosomal protein S3A)
- RPS4X (ribosomal protein S4 X-linked)
- RPS4Y1 (ribosomal protein S4 Y-linked 1)
- RPS4Y2 (ribosomal protein S4 Y-linked 2)
- RPS5 (ribosomal protein S5)
- RPS6 (ribosomal protein S6)
- RPS7 (ribosomal protein S7)
- RPS8 (ribosomal protein S8)
- RPS9 (ribosomal protein S9)
- RPSA (ribosomal protein SA)
- UBA52 (ubiquitin A-52 residue ribosomal protein fusion product 1)

Set: Cap-dependent Translation Initiation
Link: https://reactome.org/PathwayBrowser/#/R-HSA-72737
